# transition between fast and slow fiber

Organism: Rattus norvegicus
Source: Gene Ontology annotations
Aspect: biological process
Evidence codes: IEA electronic annotation; ISO sequence orthology

The process of conversion of fast-contracting muscle fibers to a slower character. This may involve slowing of contractile rate, slow myosin gene induction, increase in oxidative metabolic properties, altered electrophysiology and altered innervation. This process also regulates skeletal muscle adapatation.

Genes annotated directly (1):
- Actn3 (actinin alpha 3): involved in, IEA; ISO

Genes annotated directly: acts upstream of or within, ISO (9):
- Tnnt1 (troponin T1, slow skeletal type)
- Tnnc1 (troponin C1, slow skeletal and cardiac type)
- Gtf2ird2 (GTF2I repeat domain containing 2)
- Myh7 (myosin heavy chain 7)
- Atp2a2 (ATPase sarcoplasmic/endoplasmic reticulum Ca2+ transporting 2)
- Nfatc1 (nuclear factor of activated T-cells 1)
- Tead1 (TEA domain transcription factor 1)
- Ppp3ca (protein phosphatase 3 catalytic subunit alpha)
- Tnni1 (troponin I1, slow skeletal type)

Identifier: GO:0014883
Synonyms: transition between fast and slow fibre; transition fast-slow fiber; transition fast-slow fibre
Parent terms: is a regulation of skeletal muscle adaptation
